mating
Caenorhabditis elegans, Gene Ontology annotations

The pairwise union of individuals for the purpose of sexual reproduction, ultimately resulting in the formation of zygotes.

Identifier: GO:0007618
Parent terms: is a multi-organism reproductive process; part of sexual reproduction
Aspect: biological process
Evidence codes: IMP mutant phenotype

Genes annotated directly (1):
- aex-3 (MAP kinase-activating death domain protein): involved in, IMP PMID:9136770
